Disease: Baraitser-Winter syndrome 1
Species: Xenopus tropicalis
Database: Alliance of Genome Resources disease annotations
Description: A Baraitser-Winter syndrome that has material basis in heterozygous mutation in the ACTB gene on chromosome 7p22. A subset of patients have a larger deletion of chromosome 7p22 including the ACTB gene and additional variable genes, consistent with a contiguous gene deletion syndrome.
Identifier: DOID:0081112
Synonyms: BRWS1; iris coloboma with ptosis, hypertelorism, and mental retardation
Parent terms: is a autosomal dominant disease; is a Baraitser-Winter syndrome
Evidence codes: IEA electronic annotation

Associated genes (7):
- actc1 (actin, alpha, cardiac muscle 1): implicated via orthology, IEA based on ACT1 (Sce)
- MGC75582 (MGC75582, possible similarity to act2): implicated via orthology, IEA based on ACT1 (Sce)
- actb (actin, beta): implicated via orthology, IEA based on ACT1 (Sce), ACTB (Hsa)
- acta2 (actin alpha 2, smooth muscle): implicated via orthology, IEA based on ACT1 (Sce)
- acta1 (actin, alpha 1, skeletal muscle): implicated via orthology, IEA based on ACT1 (Sce)
- actg1 (actin gamma 1): implicated via orthology, IEA based on ACT1 (Sce)
- acta4 (actin alpha 4): implicated via orthology, IEA based on ACT1 (Sce)
